Organism: Mus musculus
Source: miEAA, miRWalk GO mature

microRNAs (24):
- mmu-miR-297a-5p
- mmu-miR-541-5p
- mmu-miR-19b-3p
- mmu-miR-324-3p
- mmu-miR-223-3p
- mmu-miR-149-5p
- mmu-miR-340-5p
- mmu-miR-9-5p
- mmu-miR-30e-5p
- mmu-miR-92a-3p
- mmu-miR-106a-5p
- mmu-miR-26a-5p
- mmu-miR-15a-5p
- mmu-miR-34b-5p
- mmu-miR-362-5p
- mmu-miR-20b-5p
- mmu-miR-24-3p
- mmu-miR-190a-5p
- mmu-miR-124-3p
- mmu-miR-181a-5p
- mmu-miR-758-3p
- mmu-miR-136-5p
- mmu-miR-17-5p
- mmu-miR-7b-5p

microRNA set: GO0006928 cellular component movement
